Organism: Homo sapiens
Source: SMPDB, Enrichment Map gene sets

Genes (8):
- UGDH (UDP-glucose 6-dehydrogenase)
- GCK (glucokinase)
- GALE (UDP-galactose-4-epimerase)
- UGP2 (UDP-glucose pyrophosphorylase 2)
- UXS1 (UDP-glucuronate decarboxylase 1)
- PGM1 (phosphoglucomutase 1)
- GALT (galactose-1-phosphate uridylyltransferase)
- GALK1 (galactokinase 1)

Pathway: Galactosemia II (GALK)
Identifier: SMP0000495
